immunodeficiency 118
Homo sapiens, Rat Genome Database disease ontology annotations

A primary immunodeficiency disease that is characterized by increased susceptibility to the development of disseminated mycobacterial infections in infancy, notably after BCG vaccination and that has material basis in hemizygous mutation in the MCTS1 gene on chromosome Xq24.

Identifier: DOID:0061084
Synonyms: IMD118; Immunodeficiency 118, mycobacteriosis; Immunodeficiency 118, mycobacteriosis, X-linked recessive
Parent terms: is a X-linked recessive disease; is a primary immunodeficiency disease
Evidence codes: IAGP association of genotype and phenotype

Genes annotated directly (1):
- MCTS1 (MCTS1 re-initiation and release factor): IAGP from ClinVar; IAGP from OMIM
